# gastrointestinal ulcer

Organism: Mus musculus
Source: Mouse Genome Informatics, Mammalian Phenotype annotations of single-gene genotypes

any lesion on the mucosal surface of the gastrointestinal tract, usually produced by the sloughing of inflammatory necrotic tissue

Genes whose perturbation gives this phenotype (4):
- Sox2 (SRY (sex determining region Y)-box 2): Sox2<tm3(TK)Hoch>/Sox2<+> PMID:21982232
- Pkhd1 (polycystic kidney and hepatic disease 1): Pkhd1<tm1Gwu>/Pkhd1<tm1Gwu> PMID:18235088
- Plg (plasminogen): Plg<tm1Jld>/Plg<tm1Jld> PMID:8929539
- Il6st (interleukin 6 signal transducer): Il6st<tm1Ard>/Il6st<tm1Ard> PMID:11457894

Further genes annotated to more specific terms (29):
- Abcb1a (ATP-binding cassette, sub-family B member 1A)
- B3gnt6 (UDP-GlcNAc:betaGal beta-1,3-N-acetylglucosaminyltransferase 6)
- Cftr (CF transmembrane conductance regulator)
- Cgn (cingulin)
- Cyld (CYLD lysine 63 deubiquitinase)
- Fads2 (fatty acid desaturase 2)
- Fpr2 (formyl peptide receptor 2)
- Gnai2 (G protein subunit alpha i2)
- Gpa33 (glycoprotein A33 transmembrane)
- Il2 (interleukin 2)
- Kit (Kit proto-oncogene receptor tyrosine kinase)
- Kitl (kit ligand)
- Ltbp4 (latent transforming growth factor beta binding protein 4)
- Mirc32
- Misp (mitotic spindle positioning)
- Mmp7 (matrix metallopeptidase 7)
- Muc13 (mucin 13, epithelial transmembrane)
- Muc2 (mucin 2)
- Nfil3 (nuclear factor, interleukin 3, regulated)
- Nlrp6 (NLR family, pyrin domain containing 6)
- Pglyrp1 (peptidoglycan recognition protein 1)
- Pglyrp2 (peptidoglycan recognition protein 2)
- Pglyrp3 (peptidoglycan recognition protein 3)
- Pglyrp4 (peptidoglycan recognition protein 4)
- Rc3h1 (RING CCCH (C3H) domains 1)
- Tcra (T cell receptor alpha chain)
- Tgfb1 (transforming growth factor, beta 1)
- Trp53 (transformation related protein 53)
- Vdr (vitamin D (1,25-dihydroxyvitamin D3) receptor)

Identifier: MP:0003300
Parent terms: is a abnormal digestive system morphology
Child terms with annotated genes: intestinal ulcer (26); peptic ulcer (6)
